Organism: Homo sapiens
Source: Harmonizome dataset HMDB Metabolites of Enzymes
Set type: metabolite
Association: protein-metabolite associations by manual literature curation
Measurement: association by literature curation

Genes (34):
- CPT1B (carnitine palmitoyltransferase 1B)
- SLC27A1 (solute carrier family 27 member 1)
- APOE (apolipoprotein E)
- APOA1 (apolipoprotein A1)
- DGAT1 (diacylglycerol O-acyltransferase 1)
- LIPF (lipase F, gastric type)
- PNLIP (pancreatic lipase)
- MOGAT2 (monoacylglycerol O-acyltransferase 2)
- APOB (apolipoprotein B)
- LIPE (lipase E, hormone sensitive type)
- APOA5 (apolipoprotein A5)
- PNPLA3 (patatin like domain 3, 1-acylglycerol-3-phosphate O-acyltransferase)
- P4HB (prolyl 4-hydroxylase subunit beta)
- APOA4 (apolipoprotein A4)
- PLB1 (phospholipase B1)
- PNPLA4 (patatin like domain 4, phospholipase and triacylglycerol lipase)
- CPT1A (carnitine palmitoyltransferase 1A)
- CD36 (CD36 molecule (CD36 blood group))
- PNLIPRP1 (pancreatic lipase related protein 1)
- LIPG (lipase G, endothelial type)
- PNLIPRP2 (pancreatic lipase related protein 2 (gene/pseudogene))
- MOGAT3 (monoacylglycerol O-acyltransferase 3)
- MOGAT1 (monoacylglycerol O-acyltransferase 1)
- LPL (lipoprotein lipase)
- CPT2 (carnitine palmitoyltransferase 2)
- DGAT2 (diacylglycerol O-acyltransferase 2)
- CEL (carboxyl ester lipase)
- APOC3 (apolipoprotein C3)
- CETP (cholesteryl ester transfer protein)
- LIPA (lipase A, lysosomal acid type)
- LIPC (lipase C, hepatic type)
- MGLL (monoglyceride lipase)
- CES1 (carboxylesterase 1)
- MTTP (microsomal triglyceride transfer protein)

Gene list: TG(22:4(7Z,10Z,13Z,16Z)/20:0/22:5(7Z,10Z,13Z,16Z,19Z))
Link: http://www.hmdb.ca/metabolites/HMDB54682
